Organism: Danio rerio
Source: Alliance of Genome Resources disease annotations
Evidence codes: IEA electronic annotation

Associated genes (1):
- il4 (interleukin 4): marker via orthology, IEA based on IL4 (Hsa)

Disease: toxocariasis
A parasitic helminthiasis infectious disease that involves zoonotic infection of humans by the larvae of Toxocara canis or Toxocara cati. The larvae invade multiple tissues like liver, heart, lungs, brain, muscle and eyes causing various symptoms including fever, anorexia, weight loss, cough, wheezing, rashes, hepatosplenomegaly, hypereosinophilia and ophthalmologic lesions.
Identifier: DOID:9790
Synonyms: infection by toxascaris; toxocara infection; toxocariases; visceral larva migrans; visceral larva migrans syndrome
Parent terms: is a heart disease; is a liver disease; is a eye disease; is a muscle tissue disease; is a lung disease; is a Ascaridida Infections; is a Larva Migrans; is a Animal Helminthiasis; is a brain disease
